Organism: Homo sapiens
Source: Enrichr library lncHUB lncRNA Co-Expression
Set type: genes whose expression correlates most with the named gene across public RNA-seq samples
Resource: https://amp.pharm.mssm.edu/lnchub/

Genes (100):
ABCC5, ABCF3, ADD2, ALG3, ANAPC7, ARTN, ASIC3, C19orf84, C19orf85, CASKIN1, CBX2, CDC25A, CDCA3, CDCA4, CECR2, CENPA, CENPO, CHEK2, DDX39A, DLGAP3, DPF1, DPPA5, DVL3, ECE2, EIF2B5,
ERCC6L, FAM131A, FBXO45, FOXH1, FRAT2, FSD1, FXR1, GABRA3, GAS2L1, GINS3, HDGFL1, HJURP, HROB, KLRG2, LRRC4, LSG1, MIIP, MRPL47, MYBL2, NANOG, NCAPH2, NCBP2AS2, NOP2, NOP56, NR6A1,
NUDT1, OIP5, ORC6, PARL, PDCD5, PELP1, PHC1, PIF1, POLR2H, POP7, POU5F1, POU5F1B, PPAN, PPAN-P2RY11, PRR22, PSMD2, RAD51, RAD54L, RANBP1, RBMXL2, RECQL4, RFC4, RNF168, RPL39L, RRP9,
SALL4, SAMD1, SENP2, SENP5, SLIRP, SOX15, SOX2, SPINDOC, TBCCD1, TBPL2, TICRR, TNK2, TRIML2, TRMT1, TROAP, UBE2O, UTF1, VENTX, WDHD1, WDR5, WDR53, WDR62, XRCC3, ZAN, ZMYND19

Gene set: LINC02043
